Organism: Homo sapiens
Source: miEAA, miRPathDB GO Molecular function mature

microRNAs (1):
hsa-miR-146a-5p

microRNA set: prostaglandin-E synthase activity
